acute inflammatory response
Homo sapiens, Harmonizome dataset GO Biological Process Annotations 2025

Inflammation which comprises a rapid, short-lived, relatively uniform response to acute injury or antigenic challenge and is characterized by accumulations of fluid, plasma proteins, and granulocytic leukocytes. An acute inflammatory response occurs within a matter of minutes or hours, and either resolves within a few days or becomes a chronic inflammatory response. (Gene Ontology, GO_0002526)

Link: http://amigo.geneontology.org/amigo/term/GO:0002526
Set type: biological process
Association: gene-biological process associations from curated gene annotations
Measurement: association by literature curation

Genes (25):
- AHSG (alpha 2-HS glycoprotein)
- ANO6 (anoctamin 6)
- APCS (amyloid P component, serum)
- APOL2 (apolipoprotein L2)
- C2CD4A (C2 calcium dependent domain containing 4A)
- C2CD4B (C2 calcium dependent domain containing 4B)
- CD6 (CD6 molecule)
- CEBPB (CCAAT enhancer binding protein beta)
- CSRP1 (cysteine and glycine rich protein 1)
- CTNNBIP1 (catenin beta interacting protein 1)
- ELANE (elastase, neutrophil expressed)
- F3 (coagulation factor III, tissue factor)
- IL1RN (interleukin 1 receptor antagonist)
- IL22 (interleukin 22)
- IL6 (interleukin 6)
- IL6R (interleukin 6 receptor)
- INS (insulin)
- ITIH4 (inter-alpha-trypsin inhibitor heavy chain 4)
- LBP (lipopolysaccharide binding protein)
- MBL2 (mannose binding lectin 2)
- NLRP6 (NLR family pyrin domain containing 6)
- PLSCR1 (phospholipid scramblase 1)
- SIGIRR (single Ig and TIR domain containing)
- TNFSF4 (TNF superfamily member 4)
- VNN1 (vanin 1)
